DNA endoreduplication
Homo sapiens, Gene Ontology annotations

Regulated re-replication of DNA within a single cell cycle, resulting in an increased cell ploidy. An example of this process occurs in the synthesis of Drosophila salivary gland cell polytene chromosomes.

Identifier: GO:0042023
Synonyms: DNA endoreplication; DNA re-duplication
Parent terms: is a cell cycle DNA replication
Aspect: biological process
Evidence codes: IEA electronic annotation; ISS sequence or structural similarity

Genes annotated directly (1):
- ZPR1 (ZPR1 zinc finger): involved in, ISS; IEA
